Organism: Mus musculus
Source: TFLink, small- and large-scale evidence

Targets (1):
Pttg1ip

Transcription factor: Pttg1 (pituitary tumor-transforming gene 1)
